microRNA set: Rac protein signal transduction (GO:0016601)
Species: Mus musculus
Database: miEAA, GO Annotations indirect mature

microRNAs (49):
- mmu-miR-540-5p
- mmu-miR-34a-5p
- mmu-miR-362-5p
- mmu-miR-22-5p
- mmu-miR-128-3p
- mmu-miR-26a-5p
- mmu-miR-199a-5p
- mmu-miR-297a-5p
- mmu-miR-324-3p
- mmu-miR-301b-3p
- mmu-miR-17-5p
- mmu-miR-1195
- mmu-miR-590-5p
- mmu-miR-758-3p
- mmu-miR-124-3p
- mmu-miR-541-5p
- mmu-miR-466k
- mmu-miR-665-3p
- mmu-miR-155-5p
- mmu-miR-9-5p
- mmu-miR-804
- mmu-miR-149-5p
- mmu-miR-3089-5p
- mmu-miR-34b-5p
- mmu-miR-466i-5p
- mmu-miR-669a-3-3p
- mmu-miR-7b-5p
- mmu-miR-495-3p
- mmu-miR-3082-5p
- mmu-miR-466l-5p
- mmu-miR-5104
- mmu-miR-190a-5p
- mmu-miR-1192
- mmu-miR-137-3p
- mmu-miR-669a-3p
- mmu-miR-129-5p
- mmu-miR-19b-3p
- mmu-miR-143-3p
- mmu-miR-340-5p
- mmu-miR-103-3p
- mmu-miR-223-3p
- mmu-miR-669o-3p
- mmu-miR-126a-5p
- mmu-miR-15a-5p
- mmu-miR-466d-5p
- mmu-miR-24-3p
- mmu-miR-547-3p
- mmu-miR-145a-5p
- mmu-miR-21a-5p
